Organism: Homo sapiens
Source: Probes & Drugs

Targets (19):
- ALDH1A1 (aldehyde dehydrogenase 1 family member A1): biochemical pActivity 4.4
- CHRNA1 (cholinergic receptor nicotinic alpha 1 subunit): biochemical pActivity 8.17; cellular pActivity 6.8
- CHRNA10 (cholinergic receptor nicotinic alpha 10 subunit): biochemical pActivity 10.37; cellular pActivity 7.0
- CHRNA2 (cholinergic receptor nicotinic alpha 2 subunit): biochemical pActivity 10.37; cellular pActivity 7.0
- CHRNA3 (cholinergic receptor nicotinic alpha 3 subunit): biochemical pActivity 8.84; cellular pActivity 8.67
- CHRNA4 (cholinergic receptor nicotinic alpha 4 subunit): biochemical pActivity 10.18; cellular pActivity 10.25
- CHRNA5 (cholinergic receptor nicotinic alpha 5 subunit): biochemical pActivity 10.37; cellular pActivity 7.0
- CHRNA6 (cholinergic receptor nicotinic alpha 6 subunit): biochemical pActivity 10.37; cellular pActivity 7.0
- CHRNA7 (cholinergic receptor nicotinic alpha 7 subunit): agonist; biochemical pActivity 7.6; cellular pActivity 8.1
- CHRNA9 (cholinergic receptor nicotinic alpha 9 subunit): biochemical pActivity 10.37; cellular pActivity 7.0
- CHRNB1 (cholinergic receptor nicotinic beta 1 subunit): biochemical pActivity 7.64; cellular pActivity 10.28
- CHRNB2 (cholinergic receptor nicotinic beta 2 subunit): biochemical pActivity 10.18; cellular pActivity 10.25
- CHRNB3 (cholinergic receptor nicotinic beta 3 subunit): biochemical pActivity 10.37; cellular pActivity 7.0
- CHRNB4 (cholinergic receptor nicotinic beta 4 subunit): biochemical pActivity 8.84; cellular pActivity 8.67
- CHRND (cholinergic receptor nicotinic delta subunit): biochemical pActivity 8.35
- CHRNG (cholinergic receptor nicotinic gamma subunit): biochemical pActivity 7.64; cellular pActivity 10.28
- HPGD (15-hydroxyprostaglandin dehydrogenase): biochemical pActivity 4.45
- NACHRBETA2: biochemical pActivity 6.46
- TDP1 (tyrosyl-DNA phosphodiesterase 1): biochemical pActivity 4.5

Compound: EPIBATIDINE
